# integral component of postsynaptic ER membrane

Organism: Homo sapiens
Source: SynGO

Annotated genes (1):
- CPT1C (carnitine palmitoyltransferase 1C): PMID 22539351 (cultneuron, confocal, wb, generic, overexpression, antibody)

GO term: SYNGO:postsyn_er_membrane_integral
